Organism: Mus musculus
Source: NCI-Nature Pathway Interaction Database, Enrichment Map gene sets
Note: members projected from human orthologs

Genes (58):
- Atf2 (activating transcription factor 2)
- B2m (beta-2 microglobulin)
- Ccl4 (C-C motif chemokine ligand 4)
- Ccr5 (C-C motif chemokine receptor 5)
- Cd247 (CD247 antigen)
- Cd3d (CD3 antigen, delta polypeptide)
- Cd3e (CD3 antigen, epsilon polypeptide)
- Cd3g (CD3 antigen, gamma polypeptide)
- Cd4 (CD4 antigen)
- Cd8a (CD8 subunit alpha)
- Cd8b1 (CD8 subunit beta 1)
- Eomes (eomesodermin)
- Fasl (Fas ligand)
- Fos (Fos proto-oncogene, AP-1 transcription factor subunit)
- Gadd45b (growth arrest and DNA-damage-inducible 45 beta)
- Gadd45g (growth arrest and DNA-damage-inducible 45 gamma)
- Gzma (granzyme A)
- Gzmb (granzyme B)
- H2-Eb1 (histocompatibility 2, class II antigen E beta)
- H2-Q10 (histocompatibility 2, Q region locus 10)
- Hlx (H2.0-like homeobox)
- Ifng (interferon gamma)
- Il12a (interleukin 12a)
- Il12b (interleukin 12b)
- Il12rb1 (interleukin 12 receptor, beta 1)
- Il12rb2 (interleukin 12 receptor, beta 2)
- Il18 (interleukin 18)
- Il18r1 (interleukin 18 receptor 1)
- Il18rap (interleukin 18 receptor accessory protein)
- Il1b (interleukin 1 beta)
- Il1r1 (interleukin 1 receptor, type I)
- Il2 (interleukin 2)
- Il2ra (interleukin 2 receptor, alpha chain)
- Il2rb (interleukin 2 receptor, beta chain)
- Il2rg (interleukin 2 receptor, gamma chain)
- Il4 (interleukin 4)
- Jak2 (Janus kinase 2)
- Lck (lck proto-oncogene, Src family tyrosine kinase)
- Map2k3 (mitogen-activated protein kinase kinase 3)
- Map2k6 (mitogen-activated protein kinase kinase 6)
- Mapk14 (mitogen-activated protein kinase 14)
- Mtor (mechanistic target of rapamycin kinase)
- Nfkb1 (nuclear factor of kappa light polypeptide gene enhancer in B cells 1, p105)
- Nfkb2 (nuclear factor of kappa light polypeptide gene enhancer in B cells 2, p49/p100)
- Nos2 (nitric oxide synthase 2, inducible)
- Rab7 (RAB7, member RAS oncogene family)
- Rela (Rela proto-oncogene, NFKB subunit)
- Relb (Relb proto-oncogene, NFKB subunit)
- Ripk2 (receptor (TNFRSF)-interacting serine-threonine kinase 2)
- Socs1 (suppressor of cytokine signaling 1)
- Sphk2 (sphingosine kinase 2)
- Stat1 (signal transducer and activator of transcription 1)
- Stat3 (signal transducer and activator of transcription 3)
- Stat4 (signal transducer and activator of transcription 4)
- Stat5a (signal transducer and activator of transcription 5A)
- Stat6 (signal transducer and activator of transcription 6)
- Tbx21 (T-box 21)
- Tyk2 (tyrosine kinase 2)

Pathway: IL12-mediated signaling events
